TOLAZOLINE
Homo sapiens, DGIdb

Targets (5):
- ADRA1A (adrenoceptor alpha 1A): TEND, TdgClinicalTrial
- ADRA2B (adrenoceptor alpha 2B): inhibitor; GuideToPharmacology
- ADRA2A (adrenoceptor alpha 2A): inhibitor; GuideToPharmacology
- DRD2 (dopamine receptor D2): TTD
- ADRA2C (adrenoceptor alpha 2C): inhibitor; GuideToPharmacology
